Organism: Macaca mulatta
Source: Gene Ontology annotations
Aspect: biological process
Evidence codes: IEA electronic annotation

Genes annotated directly: involved in, IEA (5):
- XPO4 (exportin 4)
- HCLS1 (hematopoietic cell-specific Lyn substrate 1)
- RANBP17 (RAN binding protein 17)
- XPO7 (exportin 7)
- FGF17 (fibroblast growth factor 17)

Further genes annotated to more specific terms (160):
SMURF1, ZC3H11A, NXT2, ANP32A, XPO6, KPNA4, NUP133, LZTS2, THOC7, NCBP2, FAM53A, NUP88, NUP58, IPO9, RPAIN, RANBP6, IPO5, THOC5, CCHCR1, NXF1, EIF4E, THOC3, DESI1, MMP12, IMP3,
KPNA3, POLDIP3, CDAN1, NCBP1, THOC6, TRAF3IP2, XPO1, LOC709576, DDX39A, NUP62, GPN3, GPN1, XPO5, LTV1, RITA1, LOC693880, ATXN1, SIRT6, NUP98, HIKESHI, ATF2, RBM8A, POM121C, DDX25, KPNA2,
FAM53C, NUP35, ANKLE1, RBM33, RANBP1, BUD23, PKD1, A0A1D5QKR8, RANBP3, STK3, STRADA, HNRNPA1, FAM53B, IPO8, RPS15, IPO11, CDKN1A, FYTTD1, NUP153, STRADB, IPO7, SNUPN, PHB2, TNPO2, NUP214,
APPL1, ENY2, NUTF2, EIF4A3, NUP93, ALYREF, NPAP1, A0A5F7ZSP5, KPNA6, NUP42, KPNA1, A0A5F8A4L4, CDKN1B, NOTCH1, IWS1, IPO13, THOC1, XPOT, CHTOP, SRSF3, SFN, NMD3, IL33, TNPO3, THOC2,
SDAD1, NUP107, MCM3AP, NUP188, F7DC82, FMR1, RANBP2, PCID2, HEATR3, KPNA5, RANBP3L, NOP9, LSG1, APPL2, LOC706140, TERT, PRICKLE1, TMCO6, NUP160, TGFB1, SQSTM1, NEMF, ELAVL1, NUP85, NCBP2L,
TPR, RAN, SEC13, RANGAP1, PTTG1IP, DDX39B, TNPO1, STK4, STAT3, SEM1, GLE1, HNRNPA2B1, BCL3, CALR, KPNB1, RAE1, EIF6, MALT1, RGS14, EIF4ENIF1, KPNA7, E2F3, ZC3H11D, NXT1, EGR2,
YTHDC1, NPM1, NUP50, NUP62CL, NXF3, NUP155, NUP205, PHAX, F6W8R8, IPO4

GO term: nuclear transport
The directed movement of substances into, out of, or within the nucleus.
Identifier: GO:0051169
Synonyms: nucleus transport
Parent terms: is a intracellular transport
Child terms with annotated genes: nucleocytoplasmic transport (164)
